Structure: caudal hematopoietic tissue
Species: Danio rerio
Database: Alliance of Genome Resources curated wild-type expression
Description: Tissue that lies between the caudal artery and the caudal vein plexus where definitive hematopoiesis occurs after  48hpf and before the hematopoietic progenitors migrate to the thymus and kidney.
Identifier: ZFA:0005898
Parent terms: is a portion of tissue; part of hematopoietic system
Aspect: zebrafish anatomy

Genes expressed here (51):
- alas2 (5'-aminolevulinate synthase 2): (Larval:Day 4, RNA in situ) PMID:31467124
- arl4aa (ARF like GTPase 4Aa): (Hatching:Long-pec, RNA in situ) PMID:32220330
- bcas2 (BCAS2 pre-mRNA processing factor): (Larval:Protruding-mouth, RNA in situ) PMID:30482793; (Larval:Day 4, RNA in situ) PMID:30482793; 1 more
- bif1.1 (BMP-inhibitory-factor 1.1): (Hatching:Long-pec, RNA in situ) PMID:30837221; (Larval:Day 5, RNA in situ) PMID:30837221; 2 more
- blvrb (biliverdin reductase B): (Larval:Protruding-mouth, RNA in situ) PMID:27760386; (Larval:Day 4, RNA in situ) PMID:27760386; 1 more
- ccl25b (C-C motif chemokine ligand 25b): (Larval:Protruding-mouth, RNA in situ) PMID:33785593
- ccn2a (cellular communication network factor 2a): (Hatching:Long-pec, RNA in situ) PMID:31042481
- ccr9a (C-C motif chemokine receptor 9a): (Hatching:Pec-fin, RNA in situ) PMID:32198141
- coro1a (coronin 1A): (Hatching:Long-pec, RNA in situ) PMID:32198141; (Larval:Protruding-mouth, RNA in situ) PMID:32198141
- csf1ra (colony stimulating factor 1 receptor, a): (Hatching:Long-pec, RNA in situ) PMID:33298459; (Larval:Protruding-mouth, RNA in situ) PMID:33298459; 1 more
- csf1rb (colony stimulating factor 1 receptor, b): (Larval:Protruding-mouth, RNA in situ) PMID:33298459; (Larval:Protruding-mouth, RNA in situ) PMID:34979548; 1 more
- dll4 (delta like canonical Notch ligand 4): (Larval:Protruding-mouth, RNA in situ) PMID:33785593
- fli1 (Fli-1 proto-oncogene, ETS transcription factor): (Hatching:Long-pec, RNA in situ) PMID:31042481
- gata1a (GATA binding protein 1a): (Larval:Day 4, RNA in situ) PMID:31467124; (Larval:Day 4, RNA in situ) PMID:29779898; 5 more
- gpr132b (G protein-coupled receptor 132b): (Hatching:Long-pec, RNA in situ) PMID:30139917
- hax1 (HCLS1 associated protein X-1): (Hatching:Long-pec, RNA in situ) PMID:32327498
- hbae1.1 (hemoglobin, alpha embryonic 1.1): (Larval:Day 5, RNA in situ) PMID:24124088; (Larval:Day 5, RNA in situ) PMID:26104663; 6 more
- hbbe1.1 (hemoglobin beta embryonic-1.1): (Larval:Day 5, RNA in situ) PMID:34611130; (Larval:Protruding-mouth, RNA in situ) PMID:29615667; 3 more
- hbbe2 (hemoglobin beta embryonic-2): (Larval:Day 4, RNA in situ) PMID:31467124
- hemgn (hemogen): (Larval:Day 6, RNA in situ) PMID:30097520; (Hatching:Long-pec, RNA in situ) PMID:30097520
- ifi30a (IFI30 lysosomal thiol reductase a): (Hatching:Long-pec, RNA in situ) PMID:34301940
- ikzf1 (IKAROS family zinc finger 1 (Ikaros)): (Larval:Day 4, RNA in situ) PMID:34692673; (Larval:Day 5, RNA in situ) PMID:24124088; 2 more
- irf4a (interferon regulatory factor 4a): (Hatching:Pec-fin, RNA in situ) PMID:31511326; (Hatching:Long-pec, RNA in situ) PMID:29353058; 1 more
- itgb2 (integrin subunit beta 2): (Hatching:Long-pec, RNA in situ) PMID:31042481
- kdm4b (lysine demethylase 4B): (Hatching:Long-pec, RNA in situ) PMID:29378332
- kdm6bb (lysine demethylase 6B b): (Hatching:Long-pec, RNA in situ) PMID:29378332
- lcp1 (lymphocyte cytosolic protein 1 (L-plastin)): (Larval:Day 5, RNA in situ) PMID:36645087; (Larval:Protruding-mouth, RNA in situ) PMID:32198141; 2 more
- lpla (lipoprotein lipase a): (Hatching:Long-pec, RNA in situ) PMID:29615667
- lyz (lysozyme): (Larval:Protruding-mouth, RNA in situ) PMID:33483612; (Hatching:Pec-fin, RNA in situ) PMID:32198141; 4 more
- mfap4.1 (microfibril associated protein 4, tandem duplicate 1): (Larval:Day 4, RNA in situ) PMID:29779898; (Larval:Protruding-mouth, RNA in situ) PMID:29353058
- mpeg1.1 (macrophage expressed 1, tandem duplicate 1): (Larval:Protruding-mouth, RNA in situ) PMID:34979548
- mpx (myeloid-specific peroxidase): (Hatching:Long-pec, RNA in situ) PMID:28841206; (Larval:Protruding-mouth, RNA in situ) PMID:30455424; 6 more
- mrc1a (mannose receptor, C type 1a): (Hatching:Long-pec, RNA in situ) PMID:33838334
- myb (MYB proto-oncogene, transcription factor): (Hatching:Long-pec, RNA in situ) PMID:32220330; (Hatching:Long-pec, RNA in situ) PMID:30482793; 49 more
- naca (nascent polypeptide associated complex subunit alpha): (Larval:Protruding-mouth, RNA in situ) PMID:26411530; (Larval:Day 5, RNA in situ) PMID:26411530
- nol9 (nucleolar protein 9): (Larval:Day 5, RNA in situ) PMID:26624285
- pax9 (paired box 9): (Hatching:Long-pec, RNA in situ) PMID:33256983; (Larval:Protruding-mouth, RNA in situ) PMID:33256983
- prdx2 (peroxiredoxin 2): (Larval:Day 5, RNA in situ) PMID:31727854
- prps1a (phosphoribosyl pyrophosphate synthetase 1A): (Larval:Day 5, RNA in situ) PMID:27425195
- prps1b (phosphoribosyl pyrophosphate synthetase 1B): (Larval:Day 5, RNA in situ) PMID:27425195
- rac2 (Rac family small GTPase 2): (Hatching:Long-pec, RNA in situ) PMID:32198141; (Hatching:Pec-fin, RNA in situ) PMID:32198141; 3 more
- runx1 (RUNX family transcription factor 1): (Larval:Protruding-mouth, RNA in situ) PMID:29615667
- slc4a1a (solute carrier family 4 member 1a (Diego blood group)): (Larval:Day 4, RNA in situ) PMID:31467124
- smchd1 (structural maintenance of chromosomes flexible hinge domain containing 1): (Hatching:Long-pec, RNA in situ) PMID:31042481
- spi1b (Spi-1 proto-oncogene b): (Larval:Day 4, RNA in situ) PMID:31015398
- spi2 (Spi-2 proto-oncogene): (Hatching:Long-pec, RNA in situ) PMID:36178053; (Larval:Protruding-mouth, RNA in situ) PMID:36178053
- stab1 (stabilin 1): (Hatching:Long-pec, RNA in situ) PMID:33838334
- stab2 (stabilin 2): (Hatching:Long-pec, RNA in situ) PMID:33838334
- tal1 (T-cell acute lymphocytic leukemia 1): (Larval:Day 5, RNA in situ) PMID:24124088
- tp53 (tumor protein p53): (Hatching:Long-pec, RNA in situ) PMID:26624285; (Larval:Protruding-mouth, RNA in situ) PMID:26624285
- urb2 (URB2 ribosome biogenesis homolog): (Larval:Protruding-mouth, RNA in situ) PMID:29470984; (Hatching:Long-pec, RNA in situ) PMID:29470984; 1 more
